Transcription factor: ZFP3 (ZFP3 zinc finger protein)
Species: Homo sapiens
Database: ChEA3 tissue library, brain
Content: genes co-expressed with the factor in samples of this tissue

Co-expressed genes (300):
AC099799.1, AC108938.3, COG1, RPL3P1, HSPA8P6, SNTG1, ZNF224, ADAM21P1, NFIA, SLC35F1, SNRPGP10, FAM171B, TCF4, DDX5, RP4-635E18.9, CABP5, RP1-149A16.16, TCF12, RDH16, HTN3, AC093616.4, SOX4, RP11-203I2.2, AKR1B15, ZC2HC1C,
ABCA13, KCNT2, ANKRD10, SDCBP, C6orf62, ARHGAP15, TIGD1, CHD9, CFAP69, ALPK1, CPN2, SRGAP2B, SEPTIN7, LDHAL6CP, ABCA1, DELEC1, SRGAP2C, SOX9, RP11-484L7.2, ACSM2B, AP002962.1, MPPED2, C3orf70, PIGFP2, NBPF14,
STH, AC083899.3, RP11-123K3.4, TECRL, GGNBP1, HTN1, MARCKS, EYA4, ZFAND6, RP5-878I13.2, FAM111A, OPHN1, AC008072.1, SUB1, DCAF4L1, RP11-844P9.4, TMEM33, APOL4, NFIB, PTPRZ1, SAR1B, TFPI, SULT1C5P, REV3L, RP11-460G11.2,
ORC4, MCTP2, TLK1, SOX6, EFCAB3, HSPBAP1, MAP3K1, ETV1, TEX35, ACSM2A, SLC5A1, FAM76A, ATG12P2, CAPS2, LINC02898, NUDT3, DPYSL2, SUCLG2P4, ACTN4P2, AMER2, KANSL1L, ZNF480, DYNAP, KCNE4, PARP15,
ANKRD20A19P, RP5-1021I20.4, BNIP2, GTSF1, IGDCC4, POTEC, EIF4E, GABPB2, NPAP1, ABCC9, RP11-749H20.3, PGGT1B, CREB5, WFDC11, CTD-2554C21.2, PTEN, CHP2, RP11-204M4.1, POGZ, AKAP13, HTRA4, SUCLA2, RP11-447G11.1, RP3-418A9.3, BEST3,
PUS7L, ASTN2, TRAPPC3L, ANGPTL1, ARL6IP1, NXNL2, RP11-16E23.4, RP11-453N18.1, THUMPD1, ZNF451, KAT6B, PON2, ZC3H11D, FRYL, SOS2, FOXG1, SFTA3, PCMTD2, KMT2C, PFKFB2, B3GALT1, HELZ, SGPL1, DCLRE1C, TMEM182,
ZYG11A, SRSF6, AL023806.1, ASB4, RP11-526A4.1, AC008850.3, ATOSA, ZNF736, ETNK1, SLC35A1, ATP10B, GLCCI1, MYORG, OR4A14P, TRPS1, CDC42SE2, XAF1, RPSAP18, RIMKLB, ZFX, NSD3, BCL11A, TSPYL5, GLYAT, RPS6KC1,
PPP1CB, RP11-252I14.2, PCMTD1, ZNF812P, PHIP, FRK, BNIP3L, PHC3, ITGB8, ARID4A, HAPSTR1, NPM1P30, TRAPPC6B, ZNF286A, NPHP1, ADH1A, ZSCAN30, REXO1L1P, FMO5, RFTN2, CYSLTR2, TPH2, GLULP5, ABCB7, EMC2,
CYSLTR1, PAPOLA, HIBCH, MTPAP, AEBP2, UBR2, RP11-153M7.3, GALR1, TOB1, SHISA9, SLC15A2, MMS22L, GADL1, CSNK1A1, RP11-568K15.1, IQCF3, MTSS1, RP11-386I23.1, ANKLE1, SPATA6L, MED23, RP11-592P9.3, KLHL28, LRRTM3, ZNF638,
GNAI3, SHC4, WDPCP, DNAJB7, OTUD3, FAM241A, RP11-191A15.4, LCLAT1, OLA1P3, MTCO3P8, MORF4L1, MCOLN3, PPIP5K2, OR5AN2P, FAM110B, GPBP1, YPEL5, RPS20P20, PTCD2P2, TCAF2, LAP3P2, ZNF827, RP1-76C18.1, DDX3X, ZNF471,
GAD1, CACUL1, SLFN12, SFT2D2, NUP43, SNCAIP, HSPE1-MOB4, TMEM212, RP11-846F4.11, PDIK1L, ERVW-1, FNIP1, MCM8, IGFL4, RPAP2, RFKP1, CLCN3P1, CAPZA2, NEMF, STMN1, CCDC88A, FRMD5, PCYOX1L, ZNF93, SLA,
TPRXL, ROBO2, GS1-115G20.2, AC024560.3, PDS5B, RHOJ, ANKFN1, C2CD5, SCHIP1, BAG4, ZNF519, DMTF1, PRKCA, TSC22D2, RP11-420K10.1, RPEP2, SLC1A3, MGA, CDK1, FCRL5, OMD, MARCHF6, ADGRE2, CCNB1IP1P1, HECA
